collagen type XXVIII trimer
Mus musculus, Gene Ontology annotations

A collagen homotrimer of alpha1(XXVIII) chains.

Identifier: GO:1990326
Parent terms: is a von-Willerbrand-factor-A-domain-rich collagen trimer; is a extracellular protein-containing complex; part of collagenous component of basement membrane
Aspect: cellular component
Evidence codes: IEA electronic annotation; TAS traceable author statement

Genes annotated directly (1):
- Col28a1 (collagen, type XXVIII, alpha 1): part of, TAS PMID:21421911; IEA
